# mitochondrion

Organism: Xenopus tropicalis
Source: Gene Ontology annotations
Aspect: cellular component
Further genes annotated only to more specific terms: 369
Evidence codes: IBA biological aspect of ancestor; IEA electronic annotation; ISS sequence or structural similarity

A semiautonomous, self replicating organelle that occurs in varying numbers, shapes, and sizes in the cytoplasm of virtually all eukaryotic cells. It is notably the site of tissue respiration.

Genes annotated directly (10):
- cox7a2l (cytochrome c oxidase subunit VIIa polypeptide 2 like): is active in, IEA
- diablo (diablo, IAP-binding mitochondrial protein): located in, IEA; ISS | is active in, IBA
- fastkd1 (FAST kinase domains 1): located in, ISS; IEA; ISS PMID:20869947
- foxo1 (forkhead box O1): located in, ISS PMID:22510882
- mrpl45 (mitochondrial ribosomal protein L45): is active in, ISS; IBA | located in, IEA
- osgepl1 (O-sialoglycoprotein endopeptidase-like 1): is active in, ISS; IBA | located in, IEA
- ptcd3 (pentatricopeptide repeat domain 3): located in, IEA; ISS
- slc25a24 (solute carrier family 25 member 24): located in, ISS | is active in, IBA
- tbrg4 (transforming growth factor beta regulator 4): located in, ISS PMID:20869947
- trmt10c (tRNA methyltransferase 10C, mitochondrial RNase P subunit): located in, IEA; ISS | is active in, IBA

Genes annotated directly: located in, IEA (227):
aass abl1 acat1 acbd3 acot13 acsf3 acsm3 adck1 ak3 ak4 aldh7a1 ambra1 apex1 apex2 apoo apool aqp8 atg4b atp5f1a atp5f1c atp5f1d atp5f1e atp5pb atp5pf atpaf1
bcl2l11 bcs1l bnip3 bnip3l bola3 chchd3 chchd4 chchd6 cisd1 clpx clybl cmc1 cmc2 cmc4 coq9 cox19 cox6b1 cps1 cskmt dap3 ddit4 ddx21 dhtkd1 dhx32 dhx36
dna2 dnaja1 dnaja4 endog erbb4 etfdh etnppl exd2 fastkd2 fastkd3 fastkd5 fbxo7 fen1 fis1 fkbp4 fkbp8 gckr gfm2 glod4 glrx5 gls gls2 glull.1 glyatl2 gstp1
hadha hadhb hat1 hoga1 hsd17b8 huwe1 iba57 immp1l jtb kank2 kansl2 kansl3 kat8 kgd4 LOC100492858 LOC100495196 LOC100496678 LOC101730710 LOC116412463 LOC613053 lonp1 ltap1 lyrm2 map2k1 mavs
mcat mgarp mgme1 mlycd mrpl1 mrpl11 mrpl12 mrpl13 mrpl15 mrpl16 mrpl17 mrpl19 mrpl2 mrpl23 mrpl27 mrpl3 mrpl32 mrpl38 mrpl4 mrpl40 mrpl41 mrpl42 mrpl43 mrpl44 mrpl46
mrpl47 mrpl48 mrpl49 mrpl51 mrpl52 mrpl53 mrpl54 mrps11 mrps12 mrps15 mrps16 mrps17 mrps18a mrps18b mrps18c mrps24 mrps26 mrps2l mrps30 mrps31 mrps33 mrps34 mrps5 mrps6 mrps7
mrps9 mrs2 msrb2 mterf1 mterf2 mterf4 mthfd1l mutyh ndufa13 ndufa2 ndufa8 ndufb1 ndufb10 ndufb3 ndufb4 ndufb7 ndufb8 ndufs3 ndufs6 ndufs8 ndufv3 nln nr3c1 nsun3 nsun4
nthl1 nudt6 oxr1 pdhb pet100 pif1 poldip2 polg2 polrmt ppm1k ppp1ca prkaca prorp pycr1 qrsl1 rad51c ralbp1 rap1gds1 rhot2 rmnd1 rnaseh1.2 rsad1 sco1 scp2 sdhd
serac1 sirt4 slc25a26 slc25a3 slc25a4 slc25a5 slc35f6 ssbp1 star stard7 stub1 tardbp tdrkh tfam tfb1m tfb2m tomm70 traf3 ttc19 uri1 vars2 vwa8 wdr26 wwox XB5816429
yrdc zfyve1

Genes annotated directly: located in, IEA | is active in, IBA (164):
sucla2, bri3bp, nfu1, abhd10, aurkaip1, pck2, mrpl24, slc25a44, rnaseh1, gsr, atp5if1, sdhaf3, mtif2, mpst, mthfd2, park7, mrpl35, lars2, mrps25, gatb, gars1, mrpl14, slc25a32, mrpl30, aifm3,
fxn, cmpk2, pgs1, nubpl, pdha1, gpd2, mrpl33, coa6, pdf, metap1d, ears2, sardh, slc25a29, phb1, acot9, mtfr2, idh3b, hsdl1, mtfr1, glrx2, prodh, htra2, naxe, echdc2, mrpl37,
akap1, cars2, lrpprc, tufm, fdxr, twnk, idh3a, aldh5a1, echdc3, chchd7, bid, gatc, ogdh, casp8ap2, glud1, tk2, mrrf, d2hgdh, xpnpep3, msto1, mtrfr, pdp2, lias, amt, hspe1,
taco1, mecr, fars2, agxt2, gfm1, suclg1, pisd, trmu, hscb, ndufaf5, arg2, idh3g, mrpl9, etfa, hccs, lipt1, sugct, mrpl58, ethe1, pdp1, mrpl18, mrps23, acod1lb, ung, mrm2,
mtif3, otc, stoml2, mipep, bco2, acadm, mrps10, alas1, letm2, malsu1, suclg2, mars2, acadl, letmd1, trak2, pisdl, gatd3, gtpbp3, mthfd2l, isca2, gldc, mtfmt, acod1la, dnaja3, slc25a19,
trit1, trak1, oxct1, gadd45gip1, alas2, gpx4, ptcd2, mrpl39, chchd10, bcat2, sqor, rida, ldhd, ivd, hibch, gcsh, tgm2, ndufab1, tsfm, sdhaf2, ndufaf1, acod1, etfb, aco2, rtn4ip1,
hibadh, hap1, nme6, pdss1, tst, auh, mterf3, aldh18a1, gck, card19, mrps27, dmgdh, LOC100493932, mtrf1l

Genes annotated directly: located in, ISS; IEA (17):
mrpl22 agtpbp1 adss2 c4h19orf12 pyurf tigar triap1 slc39a9 uqcc2 slc30a7 adhfe1 abcb6 nsun2 sirt5 pi4k2a ppp1cc ddx1

Genes annotated directly: located in, ISS (6):
qtrt2, romo1, psen1, usp30, abcb8, nat8l

Genes annotated directly: located in, ISS; IEA | is active in, IBA (6):
abhd11 ecsit lipt2 mims1 nadk2 ndufaf7

Genes annotated directly: is active in, IBA (310):
aars2, abat, acaa2, acaca, acad11, acads, acadsb, acp6, acsl5, acss1, adck2, adprs, afg1l, agk, agpat5, aifm1, ak2, akap10, aldh1b1, aldh1l1, aldh1l2, aldh2, aldh6a1, amacr, antkmt,
araf, armc10, atad3a, atp5me, atp5po, atpaf2, atpsckmt, bad, bbox1, bcat1, bckdk, bcl2l13, bco2l, bola1, braf, c7h10orf88, c9h2orf69, ca5a, cat, cat.2, cat.3, cdk5rap1, cecr5, chchd1, cisd3,
ckmt1b, clpb, coa5, coa8, coq10a, coq10b, coq4, cox10, cox5b, cox5b.2, cox7b, coxfa4, cpt1b, cpt2, crls1, cyb5r1, cyb5r2, cyb5r3, dars2, dbt, dck, dck.2, ddx28, decr1, dele1,
dguok, dhfr, dlat, dld, dlst, dnlz, dnm1l, dok4, dtymk, ech1, echs1, eci1, eci2, eci3, etfrf1, fahd1, fam162a, fbxl21, fbxl3, fdx1, fdx1l.2, fdx2, fech, fh, flvcr1,
fmc1, fpgs, gcat, gfer, gk, gk5, got2, gpam, gpat2, gpat3, gpx1, gstk1, gstz1, gtpbp8, guf1, gxylt1, hadh, hagh, hars1, hars2, hax1, hdhd5, higd1a, higd1b, higd1c,
higd2a, hint2, hk1, hk3, hkdc1, hmgcl, hpdl, hsd17b10, hsdl2, hspa9, htatip2, iars2, ide, idh1, idh2, isca1, kars1, kyat1, l2hgdh, lactb, ldha, ldhb, letm1, LOC100170432, LOC100492865,
LOC100492955, LOC100493823, LOC100494804, LOC100495198, LOC100495907, LOC100496633, LOC100497159, LOC100497391, LOC101732341, LOC101735170, LOC116412398, lyrm4, maoa, maob, mccc1, mccc2, mdh2, me2, me3, mettl9, MGC108450, mgst1, mhc1-uba6, micos10, mims2,
mix23, mmadhc, mmut, mpv17, mpv17l, mpv17l2, mt-co3, mt-nd6, mtfp1, mtfr1l, mtg1, mtg2, mthfs, mto1, mtpap, mtres1, mtrf1, mul1, myl10, nars2, ndufa9, ndufaf2, ndufaf4, ndufaf6, ndufs4,
nfs1, ngrn, nif3l1, nipsnap1, nipsnap2, nipsnap3a, nlrx1, nme2, nme3, nme4, noct, nudt8, nudt9, nxnl1, oat, ogdhl, opa3, oxsm, pars2, pc, pcca, pccb, pck1, pdhx, pdk1,
pdk3, pdk4, pdpr, pdss2, pgam5, phb2, pla2g6, pld6, pnkd, pnpo, pnpt1, ppa1, ppa2, pptc7, prdx3, prdx5, prodh2, ptges2, ptpmt1, pts, rab11fip5, raf1, rars2, rfk, rmdn1,
rmdn2, rmdn3, rsad2, sars2, sdhaf1, sdhaf4, secisbp2, secisbp2l, shmt1, shmt2, slc25a1, slc25a15.2, slc25a16, slc25a23, slc25a25, slc25a36, slc25a38, slc25a39, slc25a40, slc25a42, slc25a43, slc25a45, slc25a47, slc25a48, slc25a53,
slc27a3, snph, sod1, sod2, sphkap, styxl1, suox, surf1, tamm41, tcaim, timmdc1, tmem126a, tmem143, tmem186, tmem223, tmem65, tmlhe, tmx2, trafd1, trmt61b, trnt1, tusc2, txn2, txnrd1, txnrd2,
txnrd3, tyms, uevld, uqcc1, uqcrc2, wars2, XB5765667, XB996291, yars2, yjefn3

Identifier: GO:0005739
Synonyms: mitochondria
Parent terms: is a intracellular membrane-bounded organelle; part of cytoplasm
Child terms with annotated genes: mitochondrial envelope (514); mitochondrial matrix (221); mitochondrial protein-containing complex (118)
